Organism: Macaca mulatta
Source: Gene Ontology annotations
Aspect: biological process
Evidence codes: IEA electronic annotation

Genes annotated directly (3):
- NOVA2 (NOVA alternative splicing regulator 2): involved in, IEA
- YTHDF1 (YTH N6-methyladenosine RNA binding protein F1): involved in, IEA
- KIF21A (kinesin family member 21A): involved in, IEA

Further genes annotated to more specific terms (4):
TUBB2B, ATOH7, POU4F2, SLIT2

GO term: regulation of axon guidance
Any process that modulates the frequency, rate or extent of axon guidance.
Identifier: GO:1902667
Synonyms: regulation of axon pathfinding
Parent terms: is a regulation of neuron projection development; is a regulation of chemotaxis
Regulates: regulates axon guidance
Child terms with annotated genes: regulation of retinal ganglion cell axon guidance (3); negative regulation of axon guidance (1); positive regulation of axon guidance (2)
